# GDF11

Organism: Homo sapiens
Source: Harmonizome dataset Pathway Commons Protein-Protein Interactions
Set type: interacting protein
Association: protein-protein associations from low-throughput or high-throughput protein-protein interaction data
Measurement: association by data aggregation

growth differentiation factor 11. The protein encoded by this gene is a member of the bone morphogenetic protein (BMP) family and the TGF-beta superfamily. This group of proteins is characterized by a polybasic proteolytic processing site which is cleaved to produce a mature protein containing seven conserved cysteine residues. The members of this family are regulators of cell growth and differentiation in both embryonic and adult tissues. Studies in mice and Xenopus suggest that this protein is involved in mesodermal formation and neurogenesis during embryonic development. [provided by RefSeq, Jul 2008] (NCBI Entrez Gene Database, 10220)

Genes (17):
- ACVR1B (activin A receptor type 1B)
- ACVR1C (activin A receptor type 1C)
- ACVR2B (activin A receptor type 2B)
- BAMBI (BMP and activin membrane bound inhibitor)
- FKBP1A (FKBP prolyl isomerase 1A)
- HRAS (HRas proto-oncogene, GTPase)
- MAP3K7 (mitogen-activated protein kinase kinase kinase 7)
- MAP3K7CL (MAP3K7 C-terminal like)
- NRAS (NRAS proto-oncogene, GTPase)
- RRAS (RAS related)
- SMAD1 (SMAD family member 1)
- SMAD2 (SMAD family member 2)
- SMAD3 (SMAD family member 3)
- SMAD9 (SMAD family member 9)
- TGFBR1 (transforming growth factor beta receptor 1)
- WFIKKN1 (WAP, follistatin/kazal, immunoglobulin, kunitz and netrin domain containing 1)
- WFIKKN2 (WAP, follistatin/kazal, immunoglobulin, kunitz and netrin domain containing 2)

Link: http://www.ncbi.nlm.nih.gov/gene/10220
